# GABA-A receptor complex

Organism: Canis lupus familiaris
Source: Gene Ontology annotations
Aspect: cellular component
Evidence codes: IBA biological aspect of ancestor; IEA electronic annotation

A protein complex which is capable of GABA-A receptor activity. In human, it is usually composed of either two alpha, two beta and one gamma chain of the GABA-A receptor subunits or 5 chains of the GABA-A receptor subunits rho1-3 (formally known as GABA-C receptor).

Genes annotated directly: part of, IBA (7):
GABRA1, GABRB1, GABRG1, GABRG2, GABRG3, GABRP, GABRQ

Genes annotated directly: part of, IBA; IEA (8):
GABRA2, GABRA3, GABRA4, GABRA5, GABRB2, GABRB3, GABRD, GABRE

Identifier: GO:1902711
Parent terms: is a GABA receptor complex
